liquid culture appearance: abnormal
Saccharomyces cerevisiae S288C, Saccharomyces Genome Database phenotype annotations

The appearance of a liquid culture of cells.

Genes whose perturbation gives this phenotype (132):
- ACE2 (DNA-binding transcription factor ACE2): null, homozygous diploid, clumps of cells (average of 115 cells per clump), possibly due to failed septum removal PMID:11259593; null, classical genetics, cell separation defect measured by sedimentation assay; phenotype observed in both native W303 backg PMID:15947194; null, homozygous diploid, cell separation defect measured by sedimentation assay; phenotype observed in both native W303 backg PMID:15947194; 1 more
- ACS1 (acetate--CoA ligase 1): null, systematic mutation set, Creeping phenotype: When cells of opposite mating type are mixed in liquid media, they 'creep' up th PMID:35298616
- AEP2 (Aep2p): null, systematic mutation set, Creeping phenotype: When cells of opposite mating type are mixed in liquid media, they 'creep' up th PMID:35298616
- AGA1 (Aga1p): unspecified, classical genetics, decreased agglutination PMID:2072914; null, systematic mutation set, Creeping phenotype: When cells of opposite mating type are mixed in liquid media, they 'creep' up th PMID:35298616
- AGA2 (Aga2p): null, systematic mutation set, Creeping phenotype: When cells of opposite mating type are mixed in liquid media, they 'creep' up th PMID:35298616
- AMN1 (Amn1p): null, classical genetics, increased separation of mother-daughter cells in a background with a strong clumpy phenotype PMID:30273335; reduction of function, classical genetics, effective separation of mother-daughter cells in a background with a strong clumpy phenotype PMID:30273335; null, classical genetics, decrease in clump size, abrogating multicellularity; measured with quantitative clump size analysis  PMID:35361876
- ARC1 (Arc1p): null, systematic mutation set, Creeping phenotype: When cells of opposite mating type are mixed in liquid media, they 'creep' up th PMID:35298616
- ATG45 (Atg45p): null, systematic mutation set, Creeping phenotype: When cells of opposite mating type are mixed in liquid media, they 'creep' up th PMID:35298616
- AVL9 (Avl9p): null, systematic mutation set, Creeping phenotype: When cells of opposite mating type are mixed in liquid media, they 'creep' up th PMID:35298616
- BEM1 (phosphatidylinositol-3-phosphate-binding protein BEM1): null, systematic mutation set, Creeping phenotype: When cells of opposite mating type are mixed in liquid media, they 'creep' up th PMID:35298616
- BNI1 (formin BNI1): unspecified, classical genetics, slight defect in cell separation; more than 10% of cells were not disrupted by sonication PMID:7941743; null, systematic mutation set, Creeping phenotype: When cells of opposite mating type are mixed in liquid media, they 'creep' up th PMID:35298616
- BNR1 (formin BNR1): null, systematic mutation set, Creeping phenotype: When cells of opposite mating type are mixed in liquid media, they 'creep' up th PMID:35298616
- BRE1 (E3 ubiquitin-protein ligase BRE1): null, systematic mutation set, Creeping phenotype: When cells of opposite mating type are mixed in liquid media, they 'creep' up th PMID:35298616
- BUD4 (Bud4p): unspecified, classical genetics, increased sedimentation rate; naturally occuring bud4 mutation in native W303 strain background PMID:15947194; unspecified, homozygous diploid, increased sedimentation rate; naturally occuring bud4 mutation in native W303 strain background PMID:15947194
- CAF40 (CCR4-NOT core subunit CAF40): null, systematic mutation set, Creeping phenotype: When cells of opposite mating type are mixed in liquid media, they 'creep' up th PMID:35298616
- CAJ1 (Caj1p): overexpression, classical genetics, permissive temperature (30°C), filamentous-like phenotype with cell clumping PMID:32777224
- CBK1 (serine/threonine protein kinase CBK1): null, classical genetics, cells form large aggregates that separate upon the expression of chitinase (CTS1) PMID:10970846; null, classical genetics, cells form large aggregates, that do not easily dissociate with a micro-manipulator or EDTA treatmen PMID:10970846; null, homozygous diploid, clumps of cells (average of 90 cells per clump) that are sonication resistant, possibly due to faile PMID:11259593; 3 more
- CDA2 (chitin deacetylase CDA2): null, systematic mutation set, Creeping phenotype: When cells of opposite mating type are mixed in liquid media, they 'creep' up th PMID:35298616
- CDC73 (Cdc73p): null, systematic mutation set, Creeping phenotype: When cells of opposite mating type are mixed in liquid media, they 'creep' up th PMID:35298616
- CHS5 (Chs5p): null, systematic mutation set, Creeping phenotype: When cells of opposite mating type are mixed in liquid media, they 'creep' up th PMID:35298616
- COX12 (cytochrome c oxidase subunit VIb): null, systematic mutation set, Creeping phenotype: When cells of opposite mating type are mixed in liquid media, they 'creep' up th PMID:35298616
- COX7 (cytochrome c oxidase subunit VII): null, systematic mutation set, Creeping phenotype: When cells of opposite mating type are mixed in liquid media, they 'creep' up th PMID:35298616
- CSS1 (Css1p): null, classical genetics, haze-negative brewing phenotype; wild-type brewing strain OYL-011 produces stable colloidal haze
- CTS1 (chitinase): null, classical genetics, cell separation blocked PMID:1918080
- CYT1 (ubiquinol--cytochrome-c reductase catalytic subunit CYT1): null, systematic mutation set, Creeping phenotype: When cells of opposite mating type are mixed in liquid media, they 'creep' up th PMID:35298616
- DEP1 (Rpd3L histone deacetylase complex subunit DEP1): null, systematic mutation set, Creeping phenotype: When cells of opposite mating type are mixed in liquid media, they 'creep' up th PMID:35298616
- DFG16 (Dfg16p): null, systematic mutation set, Creeping phenotype: When cells of opposite mating type are mixed in liquid media, they 'creep' up th PMID:35298616
- DHH1 (DExD/H-box ATP-dependent RNA helicase DHH1): null, systematic mutation set, Creeping phenotype: When cells of opposite mating type are mixed in liquid media, they 'creep' up th PMID:35298616
- DST1 (transcription elongation factor DST1): null, systematic mutation set, Creeping phenotype: When cells of opposite mating type are mixed in liquid media, they 'creep' up th PMID:35298616
- EAT1 (putative hydrolase): null, systematic mutation set, Creeping phenotype: When cells of opposite mating type are mixed in liquid media, they 'creep' up th PMID:35298616
- EGD2 (Egd2p): null, systematic mutation set, Creeping phenotype: When cells of opposite mating type are mixed in liquid media, they 'creep' up th PMID:35298616
- EXO1 (Rad2 family nuclease EXO1): null, systematic mutation set, Creeping phenotype: When cells of opposite mating type are mixed in liquid media, they 'creep' up th PMID:35298616
- GPA1 (guanine nucleotide-binding protein subunit alpha): null, systematic mutation set, Creeping phenotype: When cells of opposite mating type are mixed in liquid media, they 'creep' up th PMID:35298616
- GRS1 (glycine--tRNA ligase): null, systematic mutation set, Creeping phenotype: When cells of opposite mating type are mixed in liquid media, they 'creep' up th PMID:35298616
- GUP1 (O-acyltransferase): null, classical genetics, cells sediment and form aggregates in complex media; sensitive to 100 mM EDTA and re-established wit PMID:17042752
- HIS3 (imidazoleglycerol-phosphate dehydratase HIS3): null, systematic mutation set, Creeping phenotype: When cells of opposite mating type are mixed in liquid media, they 'creep' up th PMID:35298616
- HOM2 (aspartate-semialdehyde dehydrogenase): null, systematic mutation set, Creeping phenotype: When cells of opposite mating type are mixed in liquid media, they 'creep' up th PMID:35298616
- HOS2 (histone deacetylase HOS2): null, systematic mutation set, Creeping phenotype: When cells of opposite mating type are mixed in liquid media, they 'creep' up th PMID:35298616
- HSP104 (chaperone ATPase HSP104): null, systematic mutation set, Creeping phenotype: When cells of opposite mating type are mixed in liquid media, they 'creep' up th PMID:35298616
- HYM1 (Hym1p): null, homozygous diploid, clumps of cells (average of 95 cells per clump), possibly due to failed septum removal PMID:11259593; null, classical genetics, cells form aggregates and display cell separation defects PMID:12972564
- IME2 (protein kinase IME2): null, systematic mutation set, Creeping phenotype: When cells of opposite mating type are mixed in liquid media, they 'creep' up th PMID:35298616
- KCH1 (Kch1p): null, systematic mutation set, Creeping phenotype: When cells of opposite mating type are mixed in liquid media, they 'creep' up th PMID:35298616
- KGD1 (alpha-ketoglutarate dehydrogenase KGD1): null, systematic mutation set, Creeping phenotype: When cells of opposite mating type are mixed in liquid media, they 'creep' up th PMID:35298616
- KIC1 (putative serine/threonine protein kinase KIC1): null, classical genetics, cells form aggregates and display cell separation defects PMID:12972564
- LPP1 (phosphatidate phosphatase LPP1): null, systematic mutation set, Creeping phenotype: When cells of opposite mating type are mixed in liquid media, they 'creep' up th PMID:35298616
- LRG1 (GTPase-activating protein LRG1): null, classical genetics, cells form aggregates and display separation defects in the sigma1278b, but not S288C background PMID:16240460
- MAM33 (Mam33p): null, systematic mutation set, Creeping phenotype: When cells of opposite mating type are mixed in liquid media, they 'creep' up th PMID:35298616
- MDM31 (Mdm31p): null, systematic mutation set, Creeping phenotype: When cells of opposite mating type are mixed in liquid media, they 'creep' up th PMID:35298616
- MFA1 (mating pheromone a): null, systematic mutation set, Creeping phenotype: When cells of opposite mating type are mixed in liquid media, they 'creep' up th PMID:35298616
- MNN1 (alpha-1,3-mannosyltransferase MNN1): unspecified, classical genetics, adsorbed S. cerevisiae X2180 antiserum (1:20 dilution), decreased agglutination PMID:4578088
- MNN2 (alpha-1,2-mannosyltransferase MNN2): unspecified, classical genetics, adsorbed S. cerevisiae X2180 antiserum (1:20 dilution), decreased agglutination PMID:4578088
- MOB2 (Mob2p): null, classical genetics, cells form aggregates and display cell separation defects PMID:12972564
- MOH1 (Moh1p): null, classical genetics, null mutant has a pronounced tendency to form clumps PMID:42404825
- MPC2 (mitochondrial pyruvate carrier): null, systematic mutation set, Creeping phenotype: When cells of opposite mating type are mixed in liquid media, they 'creep' up th PMID:35298616
- MRPL36 (mitochondrial 54S ribosomal protein bL31m MRPL36): null, systematic mutation set, Creeping phenotype: When cells of opposite mating type are mixed in liquid media, they 'creep' up th PMID:35298616
- OCH1 (initiation-specific alpha-1,6-mannosyltransferase): null, classical genetics, increased clumping of cells PMID:20586114
- PAP2 (non-canonical poly(A) polymerase PAP2): null, systematic mutation set, Creeping phenotype: When cells of opposite mating type are mixed in liquid media, they 'creep' up th PMID:35298616
- PMR1 (Ca(2+)/Mn(2+)-transporting P-type ATPase PMR1): null, systematic mutation set, Creeping phenotype: When cells of opposite mating type are mixed in liquid media, they 'creep' up th PMID:35298616
- PUS4 (pseudouridine synthase PUS4): null, systematic mutation set, Creeping phenotype: When cells of opposite mating type are mixed in liquid media, they 'creep' up th PMID:35298616
- RAS1 (Ras family GTPase RAS1): null, systematic mutation set, Creeping phenotype: When cells of opposite mating type are mixed in liquid media, they 'creep' up th PMID:35298616
- RER2 (ditrans,polycis-polyprenyl diphosphate synthase): reduction of function, classical genetics, cells tend to form aggregates PMID:9858571
- RIM101 (alkaline-responsive transcriptional regulator RIM101): null, systematic mutation set, Creeping phenotype: When cells of opposite mating type are mixed in liquid media, they 'creep' up th PMID:35298616
- RIM13 (Rim13p): null, systematic mutation set, Creeping phenotype: When cells of opposite mating type are mixed in liquid media, they 'creep' up th PMID:35298616
- RIM20 (Rim20p): null, systematic mutation set, Creeping phenotype: When cells of opposite mating type are mixed in liquid media, they 'creep' up th PMID:35298616
- RIM21 (Rim21p): null, systematic mutation set, Creeping phenotype: When cells of opposite mating type are mixed in liquid media, they 'creep' up th PMID:35298616
- RIM8 (Rim8p): null, systematic mutation set, Creeping phenotype: When cells of opposite mating type are mixed in liquid media, they 'creep' up th PMID:35298616
- RIM9 (Rim9p): null, systematic mutation set, Creeping phenotype: When cells of opposite mating type are mixed in liquid media, they 'creep' up th PMID:35298616
- ROT1 (Rot1p): null, classical genetics, YPD plus sorbitol (0.6 M), cell aggregation PMID:15470097
- RPL9A (60S ribosomal protein uL6 RPL9A): null, systematic mutation set, Creeping phenotype: When cells of opposite mating type are mixed in liquid media, they 'creep' up th PMID:35298616
- RPN4 (stress-regulated transcription factor RPN4): null, systematic mutation set, Creeping phenotype: When cells of opposite mating type are mixed in liquid media, they 'creep' up th PMID:35298616
- RRP6 (exosome nuclease subunit RRP6): null, classical genetics, elevated temperature (37°C), cells grow in clumps; cell septa are intensively stained with calcofluor white, and cells are stuck  PMID:33439673
- RSM25 (mitochondrial 37S ribosomal protein mS23 RSM25): null, systematic mutation set, Creeping phenotype: When cells of opposite mating type are mixed in liquid media, they 'creep' up th PMID:35298616
- RTF1 (RNA polymerase-associated protein): null, systematic mutation set, Creeping phenotype: When cells of opposite mating type are mixed in liquid media, they 'creep' up th PMID:35298616
- SAC1 (phosphatidylinositol-3-phosphatase SAC1): null, systematic mutation set, Creeping phenotype: When cells of opposite mating type are mixed in liquid media, they 'creep' up th PMID:35298616
- SAP30 (Sap30p): null, systematic mutation set, Creeping phenotype: When cells of opposite mating type are mixed in liquid media, they 'creep' up th PMID:35298616
- SCW11 (putative glucan endo-1,3-beta-D-glucosidase): null, classical genetics, cell separation defect; cells do not separate well after division and grow clumpy PMID:9748433
- SIN3 (transcriptional regulator SIN3): null, systematic mutation set, Creeping phenotype: When cells of opposite mating type are mixed in liquid media, they 'creep' up th PMID:35298616
- SIR1 (Sir1p): null, systematic mutation set, Creeping phenotype: When cells of opposite mating type are mixed in liquid media, they 'creep' up th PMID:35298616
- SIR2 (NAD-dependent histone deacetylase SIR2): null, systematic mutation set, Creeping phenotype: When cells of opposite mating type are mixed in liquid media, they 'creep' up th PMID:35298616
- SIR3 (chromatin-silencing protein SIR3): null, systematic mutation set, Creeping phenotype: When cells of opposite mating type are mixed in liquid media, they 'creep' up th PMID:35298616
- SIR4 (chromatin-silencing protein SIR4): null, systematic mutation set, Creeping phenotype: When cells of opposite mating type are mixed in liquid media, they 'creep' up th PMID:35298616
- SNF5 (Snf5p): null, systematic mutation set, Creeping phenotype: When cells of opposite mating type are mixed in liquid media, they 'creep' up th PMID:35298616
- SOG2 (Sog2p): null, classical genetics, cells form aggregates, displaying cell separation defects PMID:12972564
- SPF1 (ion-transporting P-type ATPase SPF1): null, classical genetics, cells form clusters due to increased aggregation PMID:10361284
- SRF1 (phospholipase D regulator): null, systematic mutation set, Creeping phenotype: When cells of opposite mating type are mixed in liquid media, they 'creep' up th PMID:35298616
- STE11 (mitogen-activated protein kinase kinase kinase STE11): null, systematic mutation set, Creeping phenotype: When cells of opposite mating type are mixed in liquid media, they 'creep' up th PMID:35298616
- STE20 (mitogen-activated protein kinase kinase kinase kinase STE20): null, systematic mutation set, Creeping phenotype: When cells of opposite mating type are mixed in liquid media, they 'creep' up th PMID:35298616
- STE4 (G protein subunit beta): null, systematic mutation set, Creeping phenotype: When cells of opposite mating type are mixed in liquid media, they 'creep' up th PMID:35298616
- STE5 (Ste5p): null, systematic mutation set, Creeping phenotype: When cells of opposite mating type are mixed in liquid media, they 'creep' up th PMID:35298616
- STE50 (Ste50p): null, systematic mutation set, Creeping phenotype: When cells of opposite mating type are mixed in liquid media, they 'creep' up th PMID:35298616
- STE7 (mitogen-activated protein kinase kinase STE7): null, systematic mutation set, Creeping phenotype: When cells of opposite mating type are mixed in liquid media, they 'creep' up th PMID:35298616
- SWI5 (DNA-binding transcription factor SWI5): null, classical genetics, increased sedimentation rate due to clumping, indicative of a cell separation defect; naturally occu PMID:15947194
- SWM1 (Swm1p): null, classical genetics, elevated temperature (37°C), large budded cells initiate a new round of budding before completing cell separation; clusters of fo PMID:15060174
- SWS2 (mitochondrial 37S ribosomal protein uS13m SWS2): null, systematic mutation set, Creeping phenotype: When cells of opposite mating type are mixed in liquid media, they 'creep' up th PMID:35298616
- SYG1 (Syg1p): null, systematic mutation set, Creeping phenotype: When cells of opposite mating type are mixed in liquid media, they 'creep' up th PMID:35298616
- TAO3 (Tao3p): null, classical genetics, cells form aggregates and display cell separation defects PMID:12972564
- TGL4 (triacylglycerol lipase): null, systematic mutation set, Creeping phenotype: When cells of opposite mating type are mixed in liquid media, they 'creep' up th PMID:35298616
- TIR3 (Tir3p): null, systematic mutation set, Creeping phenotype: When cells of opposite mating type are mixed in liquid media, they 'creep' up th PMID:35298616
- TRP5 (tryptophan synthase TRP5): null, systematic mutation set, Creeping phenotype: When cells of opposite mating type are mixed in liquid media, they 'creep' up th PMID:35298616
- TYW3 (tRNA methyltransferase TYW3): null, systematic mutation set, Creeping phenotype: When cells of opposite mating type are mixed in liquid media, they 'creep' up th PMID:35298616
- UBR2 (putative ubiquitin-protein ligase UBR2): null, systematic mutation set, Creeping phenotype: When cells of opposite mating type are mixed in liquid media, they 'creep' up th PMID:35298616
- UTR1 (NADH/NAD(+) kinase): null, systematic mutation set, Creeping phenotype: When cells of opposite mating type are mixed in liquid media, they 'creep' up th PMID:35298616
- VBA1 (Vba1p): null, systematic mutation set, Creeping phenotype: When cells of opposite mating type are mixed in liquid media, they 'creep' up th PMID:35298616
- VBA5 (basic amino acid transporter): null, systematic mutation set, Creeping phenotype: When cells of opposite mating type are mixed in liquid media, they 'creep' up th PMID:35298616
- VIR1 (Vir1p): null, systematic mutation set, Creeping phenotype: When cells of opposite mating type are mixed in liquid media, they 'creep' up th PMID:35298616
- VPS24 (ESCRT-III subunit protein VPS24): null, systematic mutation set, Creeping phenotype: When cells of opposite mating type are mixed in liquid media, they 'creep' up th PMID:35298616
- VPS54 (Vps54p): null, classical genetics, tendency to form big clusters of cells PMID:11447599
- WHI3 (mRNA-binding protein WHI3): null, systematic mutation set, Creeping phenotype: When cells of opposite mating type are mixed in liquid media, they 'creep' up th PMID:35298616
- WSC2 (Wsc2p): null, systematic mutation set, Creeping phenotype: When cells of opposite mating type are mixed in liquid media, they 'creep' up th PMID:35298616
- WWM1 (Wwm1p): null, systematic mutation set, Creeping phenotype: When cells of opposite mating type are mixed in liquid media, they 'creep' up th PMID:35298616
- YBR032W (uncharacterized protein): null, systematic mutation set, Creeping phenotype: When cells of opposite mating type are mixed in liquid media, they 'creep' up th PMID:35298616
- YDL041W: null, systematic mutation set, Creeping phenotype: When cells of opposite mating type are mixed in liquid media, they 'creep' up th PMID:35298616
- YDR514C (uncharacterized protein): null, systematic mutation set, Creeping phenotype: When cells of opposite mating type are mixed in liquid media, they 'creep' up th PMID:35298616
- YGL214W: null, systematic mutation set, Creeping phenotype: When cells of opposite mating type are mixed in liquid media, they 'creep' up th PMID:35298616
- YGR122W (uncharacterized protein): null, systematic mutation set, Creeping phenotype: When cells of opposite mating type are mixed in liquid media, they 'creep' up th PMID:35298616
- YIL012W (uncharacterized protein): null, systematic mutation set, Creeping phenotype: When cells of opposite mating type are mixed in liquid media, they 'creep' up th PMID:35298616
- YIL025C: null, systematic mutation set, Creeping phenotype: When cells of opposite mating type are mixed in liquid media, they 'creep' up th PMID:35298616
- YIL067C (uncharacterized protein): null, systematic mutation set, Creeping phenotype: When cells of opposite mating type are mixed in liquid media, they 'creep' up th PMID:35298616
- YJL028W (uncharacterized protein): null, systematic mutation set, Creeping phenotype: When cells of opposite mating type are mixed in liquid media, they 'creep' up th PMID:35298616
- YJR098C (uncharacterized protein): null, systematic mutation set, Creeping phenotype: When cells of opposite mating type are mixed in liquid media, they 'creep' up th PMID:35298616
- YKL031W: null, systematic mutation set, Creeping phenotype: When cells of opposite mating type are mixed in liquid media, they 'creep' up th PMID:35298616
- YLL020C: null, systematic mutation set, Creeping phenotype: When cells of opposite mating type are mixed in liquid media, they 'creep' up th PMID:35298616
- YLL044W: null, systematic mutation set, Creeping phenotype: When cells of opposite mating type are mixed in liquid media, they 'creep' up th PMID:35298616
- YML003W (uncharacterized protein): null, systematic mutation set, Creeping phenotype: When cells of opposite mating type are mixed in liquid media, they 'creep' up th PMID:35298616
- YMR031W-A: null, systematic mutation set, Creeping phenotype: When cells of opposite mating type are mixed in liquid media, they 'creep' up th PMID:35298616
- YNL115C (uncharacterized protein): null, systematic mutation set, Creeping phenotype: When cells of opposite mating type are mixed in liquid media, they 'creep' up th PMID:35298616
- YNL170W: null, systematic mutation set, Creeping phenotype: When cells of opposite mating type are mixed in liquid media, they 'creep' up th PMID:35298616
- YOR300W: null, systematic mutation set, Creeping phenotype: When cells of opposite mating type are mixed in liquid media, they 'creep' up th PMID:35298616
- YPK3 (putative protein kinase YPK3): null, systematic mutation set, Creeping phenotype: When cells of opposite mating type are mixed in liquid media, they 'creep' up th PMID:35298616
- YPL199C (Smr domain-containing protein): null, systematic mutation set, Creeping phenotype: When cells of opposite mating type are mixed in liquid media, they 'creep' up th PMID:35298616
- YPR126C: null, systematic mutation set, Creeping phenotype: When cells of opposite mating type are mixed in liquid media, they 'creep' up th PMID:35298616
- YPR148C (uncharacterized protein): null, systematic mutation set, Creeping phenotype: When cells of opposite mating type are mixed in liquid media, they 'creep' up th PMID:35298616
